Organism: Mus musculus
Source: MSigDB 2026.2.Mm, tumour phenotype ontology

Members (33):
Tnfrsf1a, Stag1, Ppard, Trp53, Krt9, Cdkn2a, Cdk11b, Sfn, Ttc7, Klf10, Kit, Mmp8, Prkch, Rint1, Kras, Pdcd4, Krt14, Tnfrsf1b, Gstp2, Fhit, Atp2c1, Paqr3, Atp2a2, Gstp1, Xpa,
Prkca, Cd34, Kitl, Cyld, Mapkapk5, Egr1, Errfi1, Aurkb

Set: MPT_INCREASED_PAPILLOMA_INCIDENCE
greater than the expected number of benign tumors consisting of villous or arborescent outgrowths of fibrovascular stroma covered by neoplastic epithelial cells occurring in a specific population in a given time period
Exact source: MP:0002014
